# mmu-miR-10b

Organism: Mus musculus
Source: Enrichr library TargetScan microRNA 2017
Set type: predicted targets of a microRNA
Resource: http://www.targetscan.org/

Genes (1899):
Myd88, Clcf1, Slc16a1, Nav1, Sec22c, Arhgap5, Prdm16, Kirrel3, Tmbim1, Zdhhc21, Klf4, Scn2b, Slc22a15, Pde10a, Frmd4b, Ulbp1, Fgf12, Tfrc, Nxnl1, Pgr, Nuak1, Rrp7a, Asph, Rabgef1, Cilk1,
Eif4e1b, Pax5, Foxi1, Ccdc93, Dexi, Map3k2, Lpar2, Capn5, Selenoi, Cers1, Ogt, Tns1, Slc35c1, Usp48, Dcaf12, Szt2, Trim68, Sobp, Haus5, Synpo, Klf13, Ncdn, Heg1, USP6, Kcnmb4,
Epsti1, Zc3h15, Phc1, Wipf2, Hivep2, Mlh3, Fmod, Rab8b, Arhgap18, Rab11fip5, E2f7, Cnnm4, Sel1l, Rbm15b, Fads2, Traip, Sec11a, Pcyox1l, Mmd2, Itgax, Agfg1, Mybl1, Ube2a, Nfat5, Galnt2,
Fbxo4, Tmem169, Zer1, Ube2l3, Trp53inp1, Elmod2, Dhx58, Dhfr, Ccn4, Cbx6, Ptprn2, Hoxa3, Mbp, Calcr, Pla2g4c, Shisal1, Zmynd10, Synj2bp, Mmp8, Rimkla, Hmgcs1, Scube2, Gna12, Rapgef2, Nod1,
Bnc1, Mbnl2, Crtap, Lrit1, Jph3, Mtmr3, Gsdmd, Slc9a8, Lpgat1, Fam124a, Tbkbp1, Ranbp10, Mroh6, Scn3a, Rnf103, Gja3, Inhbe, Tmem260, Itih5, KIAA1147, Frat1, Kcnip3, Sdk1, Fosl1, Hgsnat,
Cd274, Csrnp3, Sorcs1, C22ORF46, Amigo2, Cyp7b1, Adig, Fam217b, Epha5, Sack1a, Cyfip2, Epdr1, Emp2, Esm1, Sestd1, Kcnab3, Haao, Rnf222, Poldip3, Pla2g15, N4bp2l1, Bcl2l13, Brwd1, Ufl1, Ypel1,
Fkbp15, C7, D130043K22Rik, Moxd1, Api5, Ntrk2, Parn, Shc2, Hoxd1, Ndst1, Bbs10, Ddhd2, Zfp512b, Akap6, Ttc19, Gsg1l, Prickle2, Pkhd1, Atp8b3, Neil3, Adamts15, Kcnab2, Gas7, Lzts1, Ppargc1b,
Alg10, Ormdl1, C19ORF57, Stk35, Tmem70, Srp72, Rassf1, St6galnac3, Itgb8, Flt1, Pear1, C4a, Gjc1, Mapre1, Asf1a, Fut1, Mgme1, Bcr, KIAA1217, C5ORF63, Ubac1, Dennd6a, Pabpn1l, Gtf2h5, C6ORF132,
Vps13c, Sigirr, Jph1, Slc9d1, Prkaca, Rassf5, Egr3, Chrnb2, Aoc2, Arhgap35, Thbs1, Pnma5, Traf6, Serf2, Rnf169, Celf2, Aph1b, Rpl22, Epha10, Ptpn3, Purg, Pcgf2, Map4, Crk, Susd6,
Gmnc, Tfe3, Nrip3, Rnf220, Cdip1, Mrps27, Usp30, Cd44, Tmem179, Med20, Nt5dc1, Osbpl8, Epha4, Mllt6, Rhoq, Ntn1, Cbl, Pofut2, Celf6, Ebf1, Pdzd2, Tmcc1, Prex1, Btbd2, Akt3,
Pias3, Saxo6, Ss18l1, Nudt16, Ttc17, Egr2, Gtf3c3, ZNF449, Gria4, Hcar1, Pirt, Ngfr, Sdc1, Snx30, Zbtb44, Cdx1, Sgcd, Ca5b, Clec4f, Trim39, Syngr1, Eif3j1, Insyn2a, Fam241a, Nsd1,
Hs6st1, Stmn1, Scarb2, Disc1, Ncan, Foxm1, Nicn1, Snx27, Zfp609, Cnot6, Gpcpd1, Reps2, Ptger3, Bbox1, Smtnl2, Dio3, Kazn, Lnpk, CCNI2, Epop, Mgat3, Phc3, Gabrb2, Nsd2, Adcy7,
Phf21b, Trappc2, Kpna1, Ina, Rtkn2, ZNF783, Kcne2, Neurl1b, Sh3bp5l, Trpc4ap, Tmem248, Tmod1, Ube3b, Il6ra, Bst1, Baz1b, Ino80d, Gdnf, Pakap, CNTD2, Arl10, Slc24a4, MS4A6E, Mlx, Lyrm9,
Nek9, Dennd1a, Pisd, Slc1a4, Kcnk15, Syt9, Bcl6, Ace2, Psapl1, Plekhm1, Alg9, Zfp618, Unc5b, Dmtf1, Atg9a, C12ORF76, Ldlrad4, Cep68, Pgghg, Nup50, Frs2, Ablim2, Serping1, Twf2, Uba6,
Agpat3, Them6, Ppp2r5d, Atf3, Six4, Zyg11b, Wscd1, BTN2A1, Esrra, C1ORF131, Tshz2, Psd4, Slc16a7, Atxn1l, Zfp30, Crkl, Pttg1ip, Fyttd1, Galnt1, Klhl24, Crhr2, Dmwd, Ppp3r2, Gata6, Slc26a1,
Zpbp2, Ube2f, Cdrt4, Elf3, Dpm2, Agap2, Camk2g, Cnot10, Triobp, Kcnq5, Gatd3a, Btn2a2, Krt6a, Adcyap1r1, Arhgap25, Zbtb6, Edem1, Opn4, Arfip2, Kif18a, Smap1, Bpnt2, Pafah1b1, B4galt5, Mettl14,
Nr3c1, Pde5a, Ulk2, Nfam1, Rbm33, Klrg1, Krt76, Ano5, Pax6, Hs3st3a1, C7ORF57, Brap, Rem1, Gigyf1, Vps53, Slc26a11, Nf1, Ctdsp1, Ninl, Zfyve26, Ptp4a2, Prkca, Ackr4, Slc11a1, Sar1b,
Trpm8, Cers6, Phf24, Jarid2, C16ORF58, Mmp11, Appbp2, Agps, Ska1, Ark2c, Ctnnbip1, Pikfyve, Mib1, Nhs, L3mbtl3, Nrsn1, Bdnf, Akna, C16ORF82, Spag9, Caap1, Anapc16, Tmem123, Myadm, Bcat1,
Pllp, Ccdc184, Fbxo45, Zfp64, Aplf, Kcnj3, Afdn, Atp11a, Chmp1a, Glis1, C9ORF47, Esrrg, Pde4a, Hapln3, Slc6a19, H3f3b, Rap2a, Zxdc, Pwwp2a, Tmem135, Dazap1, Elovl6, Ppp1r14c, Nkx3-1, Rapgef5,
B3galnt1, Macc1, Csgalnact1, Micos10, Ifitm10, Nr5a2, Stoml3, Bmp8b, Ano3, Mgll, Matn1, Hspa12a, Tnfrsf9, Gorasp1, Col4a3, Dclk1, Fbf1, Btrc, Mrc2, Tial1, Fbln7, Dab2ip, Rtcb, Arhgef38, Dynll2,
Snrnp48, Mboat7, RNASE7, Stmn2, Sgms2, Pip4k2a, Nudt11, Hoxa1, Wnt7b, Clec14a, Atp9a, C16ORF70, Stx17, Cntn2, Ksr2, Naglu, Pxmp4, Sgsm2, ZNF644, Myl9, Klf11, Pten, Tbc1d2b, Slc45a3, Zfp367,
Smad3, Fhip2a, Nhlrc3, Cox15, Lrrc8e, Gbp5, Cacna1e, Zfp260, Acvr1b, BCL2L2-PABPN1, C2ORF72, Myct1, Ndufv3, Ostf1, Hoxa7, Smurf1, Slc35a5, Zfp553, Lcor, Rhou, Abhd5, Tram1, Itga2, Purb, Rfxap,
Myh9, Mmadhc, Pde8b, Cept1, Cds2, Cacna1i, Cd6, Tmem168, Cd109, Kif1b, Ttc1, Pde11a, Zfp652, Serpinb8, Ppm1a, Pitpnb, Vps37b, Cdk14, Mecp2, Zkscan8, DDTL, Isg20l2, Styx, Lbp, Ctdspl,
Tmem200b, Eef2kmt, Mtf1, Lancl1, Bmf, Zfp185, Slc24a1, Fxr2, Gpsm3, Gnb4, Slc23a3, Tada2b, Pick1, Ppm1k, Gstm1, C20ORF85, CES2, Tmem121b, Galnt10, Acss1, Rc3h1, Setdb2, Zc3h12b, Kcna6, Zfp36l1,
Lhfpl3, Atp4b, Fyco1, Usf2, Celf1, Abcc9, Sin3a, Usp45, Rtl6, Tmtc2, Grid2ip, Rxfp2, Tmem130, Mageb1, Tfap2a, Kcnj5, Igf2bp3, Kl, Gpc1, Galnt13, Rbbp4, Tax1bp1, Trpv2, Plekhg1, Camk2a,
Rassf4, Ldlrap1, Lpcat1, Ssh2, Dsg1a, Cpn2, Slc25a1, Cdk6, Sema4c, Zbtb46, Irf5, Hcn1, TMEM183B, Cldnd1, Enpp1, Gjd3, Smad2, Usp12, TRIM6-TRIM34, Baiap2, Ankrd6, Itch, Polr1f, Socs6, Slc5a6,
Trim34a, C1ra, Rprd1a, Arrdc3, Lsm14b, PLAC4, Cbx5, Sema4a, Pmm1, Dpp3, Aatk, FPGT-TNNI3K, Ubl4b, Itih3, Tmem50a, Slc9a4, Tpm1, Ezh1, Mtpn, Klhl31, Add2, Rbms3, Tbx15, Mre11a, Ccbe1,
Hcar2, Ppip5k2, C1ORF216, Arid5b, Neo1, Mlycd, Scn5a, Nfatc3, Ube2j2, Brwd3, Eml6, Bnc2, Thrap3, Pgm2l1, Nceh1, Skic8, Ncoa5, Fam163a, Rcor1, Ermap, C8ORF44-SGK3, St3gal4, Arl15, Rbfox3, Rbm17,
Jmjd6, Ssx2ip, Tbc1d4, Chl1, Naa15, Stard9, Nhlrc2, Emilin1, Klhdc10, Rab11fip4, Syn2, Phactr2, Gad2, Fhl3, Mmp25, Rab19, Hmox2, Mknk1, Grik3, Natd1, Cldn23, Arsi, Egln3, Masp1, Septin5,
Tef, Fam76a, Arfgef2, Slc30a6, Igf2bp2, Fndc1, Sohlh2, Areg, Sec22b, Dhdds, Zfp91, Ubl4a, Senp5, Pak5, Tiam1, Trim36, Nudt9, Acp2, Zbtb1, Cgrrf1, Plekhh3, Mllt1, Map2k6, Hs6st2, Cd276,
Palm3, Ip6k2, Slc8a3, Tnks2, Dok6, Sema3e, Ccpg1, Jam3, Tmem94, Rabl6, Sorl1, C3ORF18, Htt, Cd3g, Atp7b, Spz1, Akap5, Nfix, Sec14l2, Lpar3, Nmnat2, Dlgap2, Tyrobp, Kif13b, Acer2,
Slc6a1, Tcea3, Vav2, Dcph1, Arhgef10, Rtp1, Gal3st3, Dcc, Abcc6, Krtap5-2, C6ORF106, Unc13a, Spry4, ZNF334, Rnf180, Rap2b, Tra2b, Cdc42bpa, Ntsr1, Gfpt1, Prtg, Tbc1d30, Tcp11l1, Grhl2, Stk38l, Tmem266,
Btbd7, Rb1cc1, Stx3, Asgr2, Bltp3a, Nr2f2, Rara, Gfap, B3gat3, Pcdh1, Cadm2, Hdc, Ugdh, Pde4d, Amigo1, Cables1, Ube2z, Clmn, Tmem63a, Il21r, Abca1, Cpne5, Dcun1d2, Zc3hc1, Qrich2,
Marcks, Tead1, Pcsk1, Lrrc15, Zfhx4, Arl13a, C1qtnf6, Usp32, Insr, Pik3c3, Kit, Fam78a, Zmat3, Ogdh, Txndc17, Col4a1, Plekhg5, Cdcp1, Dhcr7, Polr3g, Trmt2b, Igdcc3, Dock11, Xkr7, Sh3d19,
Nt5dc3, Raph1, Adamts2, Igsf9b, Rbm27, Lamc3, Sh3pxd2b, Gfra1, Crispld2, Mrpl19, Emilin3, Rhpn2, Prelp, Cyyr1, Cd177, Cabp5, Ell, Fgfr2, Elfn2, Samd5, Tmem134, Cyld, Plxna1, Nip7, Bora,
Faap20, Fkbp14, Nkain4, Wnk3, Btg1, Sh3tc2, Tenm1, Ttll12, Gsk3b, Il1rap, Actbl2, Gatad2b, Mysm1, Slc7a2, Tec, Nr4a3, Synj2, Baz2b, Sphkap, Mboat1, Abr, Acer1, Xrn1, Sox12, Dsg3, Slc12a8,
Nanos1, Thsd4, Wdr48, Smg1, Adipoq, Snx19, Nploc4, Lrrc73, Mapk1, Met, Fgd6, Fxyd6, Mark2, Exosc5, Acvrl1, Tm2d2, Kat7, Kif5c, Cplx2, Thumpd1, Zpld1, Sptb, Sumf1, Unc5d, Sprtn,
Fgl2, Adgrd1, Ldb3, Shb, Nherf1, Rcc1l, Lamc1, Bpgm, Repin1, C1ORF21, Plcg1, Enc1, Csrp1, Plpbp, Ufm1, Ret, Atp2b4, Siah3, Clcc1, Stpg1, Mog, Trim2, Kif24, Npepl1, Calml4,
Cttnbp2nl, Vgll4, Exoc6, Zscan25, Nfasc, Rspo3, Eri3, Mdga1, Sec61a1, Znrf1, Hk2, Ms4a7, Gtf2h1, Nono, Kalrn, Maml3, Sox11, Angptl7, Lrch1, Ifnar2, Tmem63c, D630045J12Rik, Lgi2, Sdc4, Slc39a13,
Oxtr, Son, Trarg1, Grk2, Abca3, Gcc1, Arsj, Ppard, Runx1, Ank3, ZNF282, Ldlrad2, Marchf9, Zyg11a, Actg1, Brsk2, Slc4a9, Cep350, Myo5b, Notch2, Eprs1, Prrc2b, Plekhn1, Traf3, Kctd5,
Setd5, Agpat4, Atxn7, Slc12a3, Otud3, Prok1, Kremen1, Sfxn5, Myo3a, Crtc1, Sdr42e1, Pknox1, SCD5, Sec14l1, Klhl29, Bcl2l11, Hmgcll1, Nkd1, Arhgap32, Tox4, Pou2f1, Dnal1, Spata18, Cyb5rl, Ankfy1,
Tbcel, Kcnip2, C12ORF74, Ankrd44, Pea15a, Nfia, Dnm2, Tmprss4, Csdc2, Nckipsd, Ncoa6, Patl1, Marchf3, Dhx15, Fastkd2, Opalin, Adamts1, Tbc1d14, Mapk9, Fiz1, Slc35a2, Col4a6, Krt2, Arhgap12, Syt7,
Fech, Gpr26, Aldh7a1, Umps, Creb3l2, Cmtm6, Ykt6, Zfp710, Ppm1e, Inpp4a, Zc3h6, Timm13, Grb10, Serp1, Klhl15, Tmem129, Mtmr9, C11ORF95, Ablim1, Gorab, Gnal, Ipmk, Zfyve27, Slc13a3, Itga7,
Shc1, Afap1l1, Wbp1l, Slc12a7, Map3k7, Hnrnpk, Adprh, Fbxo30, Uqcc3, Slc25a2, Rtn4r, Id4, Gzf1, Kdsr, Stom, Nlgn3, Scn9a, Spag6, Erp44, Bap1, Lmod1, Zfp407, Lemd3, Kcnj13, Phkg2,
Smarcc1, Zzef1, Adamts4, Mcmbp, Golga3, Dut, C4b, Asxl1, Cav3, Cbx7, Sgcb, Abcg1, Mprip, Ints11, Muc21, Zbtb7c, Slc25a25, Slc26a6, Wnt8a, Mrtfb, Adat2, Slc6a2, Smim3, Enthd1, Igsf1,
Wdr26, Il13ra1, Zfp655, Arrb1, Mon1b, Mmaa, Ring1, Tecpr2, Zcchc24, Cadm1, Zc3h12c, Hltf, Iqce, R3hdm1, Kank4, Onecut2, Irs1, Slc35f1, Vopp1, Papss2, Necab3, Igf2bp1, Kctd15, Rcc1, Dusp3,
Arhgef7, Snx21, Myo5a, Dido1, Lypd3, Bcl2l1, Crtc3, Ltbr, Npas3, Plxna4, Emb, Naga, Ppp1r9b, Xylt1, Il17rd, Nufip2, Tbx5, Zfp687, Mga, Hbegf, Mxd3, Prkd3, Ahi1, Slc31a1, Slc25a27,
Slc35e1, Icosl, Lratd1, Arhgef18, Zdhhc24, Pheta1, Angptl4, Plec, Trim66, Kctd16, Fam131c, Nr3c2, Ebf2, Thap6, Fgfr1, Pold3, Foxn2, Engase, Xcl1, Abl2, Adm2, Slc38a2, Gnao1, Tmem80, Shroom4,
Bcl9l, Eif1ad, St8sia1, Abtb3, Ank, Slc25a10, Acan, Neu3, Gli2, Kcnk5, Nup54, Klc2, Tbc1d20, Phf20l1, Alpk3, Ndfip2, Usb1, Rhbdl3, Igf2r, Cacna2d2, Il10ra, Vangl1, Nfya, Gata3, LCE2D,
Nr2c2, Zmym2, Slc1a2, Man2a2, Zfp3, Cacng4, Cyth1, Pitpna, Mapt, Shroom3, Atp2c2, Spata9, Tfap2c, Rspo1, Fbxo40, Nsmce3, Wnt9b, Cib2, Adamts8, Efna5, Jph2, Actr8, Ctc1, Slc39a11, Ndufb5,
Ppp6r2, Shank3, Sgsh, Clic6, Irs2, Cep63, Trim17, Rflnb, Strn, Itgb1, Gatad2a, Rnf14, Acvr1c, Cdk19, Elavl3, Zfp365, Msrb2, Zfp568, Inhbb, C20ORF203, Otulin, Rpusd1, Dnase1l2, Kmo, Rd3,
Cd36, Sfrp1, Lrrc51, Tox2, Acox1, Ears2, LCE2C, Chrna3, Arih2, Tril, Prkra, Slc12a9, Acacb, Kcnk10, Hectd2, Bptf, Igfbp4, Dedd, Adamts6, Heyl, Nsfl1c, Atp7a, Mbnl3, Fam53c, Foxo3,
Kcnq1, Rnf157, Tnrc6b, Chrna7, Aff1, Alx3, Akap13, Ric8a, Slc25a15, Ptgfr, Cops7b, Samd12, Arnt, Bmp7, Ulk1, Gabbr2, Lrrc17, Adam22, Elavl2, Trim25, Nt5e, Ankrd23, Camk2b, Ece2, Bcl7a,
Gss, Snx4, Nipa1, Map7d3, Hr, Grin3a, Sqstm1, Fzd4, Slc25a23, Idh3a, Ccdc149, Cog7, Cyb561d2, Qki, Dgke, Rassf2, Ptprt, Dnajc5b, Iqsec3, Eif5a2, Itga6, Rreb1, Cldn10, Fbxo41, Arrdc2,
Mturn, Ash2l, Tmprss5, Cdc14a, Tbrg1, Dock3, Rims2, Wdr64, Cog5, Adgrf2, Txk, Fut9, Pdcd4, Neil2, Gpat4, Adgrl1, Cdon, Mrc1, Rhobtb2, Mcm10, Reep3, Pdcd1lg2, Ap4e1, Mob3b, Stk11,
Csmd1, Gda, Cep85, Ank2, Exoc8, Ror2, Rora, Tmem217, Nap1l1, Zfp341, Csde1, Pomt2, Smad4, Gatm, Acvr2b, Pcbp3, Rassf10, Ppp1r12b, Ube2k, Lamp1, Got2, Nfyb, Arhgdia, Unc119, Rnf213, C3ORF52,
Tspan14, Aak1, Asb9, Eif4e3, Dicer1, Snx6, Srek1ip1, Nkiras2, Mark1, Itsn1, Nptxr, Zranb2, Szrd1, Ccn2, Vezt, Rnf40, Tmem132d, Atf7, Hnf4a, Mief2, Slc24a2, Get4, Ntrk3, Maob, Syt2,
Cfap97, Zfp14, Slc25a53, Myorg, Nacc1, Ccdc71l, Dnhd1, C9orf72, Dnajc5, Rabl3, Grin2a, Luzp1, Sp6, Popdc2, Fam53b, Mrpl30, Rnf121, Myt1l, Cntd1, Gmppb, Fam8a1, Cd93, Rgs5, Slc6a7, Tsga10,
Treml4, Stard3, Mdga2, Pcgf3, Slc26a2, Ca12, Sbno1, Msx2, Uvrag, Mtf2, Lrp2bp, Tent4b, Vegfb, Map9, Angptl1, Syt12, Spty2d1, Rbfox2, Zfp46, Casq1, Wwtr1, Sgk3, Rph3al, Tigd5, Lrp6,
Kif6, ZNF648, Atrnl1, Grm3, Cep170b, Zswim4, Dcun1d1, Entpd6, Slc2a6, Zmiz1, Tmem132b, Slc11a2, Dctn2, Obi1, Ddhd1, Rhot2, Psme3, Ankrd34b, Clcn6, Pfkfb2, Ro60, Shisa7, Slc25a22, Fign, Lrrk1,
Elmod3, Ubxn7, Gtpbp10, Ttbk1, Opa1, Yod1, Bcl2, Zfp280d, Pcdh19, Vwa1, Osbpl1a, Panx3, Bcl2l15, Nubpl, Slc38a3, Chd2, Ttc33, Nat8l, Flt4, Tst, Nsmf, Zbtb12, Has3, Ppp1r3b, Ascl1,
Prom2, Fosl2, Tmem181a, Pip4k2b, Diaph2, Zc3h12d, Vax1, Ace, Ap1b1, Samd10, Aqp2, Tmem192, C10ORF62, Prickle4, Wbp2nl, Fam13a, Tenm2, Hpse2, Tgm2, Cmtm4, Slc22a3, Slc2a12, Lsamp, C5ORF42, Clca2,
Lif, Smg9, Fnbp1l, Ccndbp1, Polr1d, Rtl5, Dpp8, Stard13, Trim9, Ptpn4, Wdr82, CCDC169-SOHLH2, Mau2, Lancl3, Epha8, Gjb2, Col24a1, Coro2a, Sgpp1, Slc60a1, C16ORF54, Hoxb3, Aff4, Nell2, Pan2,
Cd59a, Cxcl9, Abhd12, Afap1, Arl6ip6, Fam13c, Klhdc7a, Fads6, Zcchc3, Nes, Fgfbp3, Psmd13, Rab6b, St6galnac6, Hoxd10, Pla2g12a, Kctd17, Gprc5c, Mylk4, Arnt2, C11ORF45, Ccnd2, Iffo2, Ppara, Pabpn1,
C14ORF28, Pmp2, Tlr8, Atosb, Lrrc8b, Myocd, Lcp2, Bicd2, Zdhhc3, Shank2, Ggcx, Hs6st3, Gpr3, Msr1, Svop, Slc41a2, Eml2, Cep85l, Best3, Bbx, RABL2B, Vat1l, Helz, Drd2, Tmem183a,
Nsun7, Wasf2, Stk24, Bdkrb2, Capn15, Vstm4, Epn1, Aif1l, Kmt2a, Prrt3, Map4k5, Chd5, Slc29a2, Abcc5, Lpp, Ppp1r9a, Ct55, Hspb8, Chd3, Tm7sf3, Rnaseh2c, Ankrd12, Zbtb42, Slc29a3, ZNF398,
C14ORF119, Epb41l4b, Wdr33, Kcnn4, Prune1, Lsm12, Megf10, Vps39, Spn, C4ORF19, Sp5, Sftpc, Dnah5, Nxph1, Zfp385c, Clic5, Usp46, Tpd52l2, Dzip1l, Cdkn1a, Cmklr1, Bcl2l2, Mapkbp1, Neurl1a, Ankrd22, Alx4,
Tmem229b, Phlpp2, Hnrnph3, Arfgap3, Pgbd5, Sec63, Ripk4, Zfp784, C10ORF91, Cask, Kcnj14, Zfp445, Mtss2, Hif1an, Rap1gap, Zfp608, Rabl2, Cyp39a1, Ankrd33b, Gcnt4, Eda, Pum2, Clcn5, Nub1, Mief1,
Adam19, Cdh24, Hdac4, Bicdl1, Ddah1, Dcaf7, Vac14, Syn3, Gfi1, Rnf41, Pbx1, Lhx3, Atg13, Dvl3, Rnd2, Cops8, Rnf187, Atg16l1, Kcnn3, Jpt1, Tent5c, Cylc2, Rnf114, Cpsf6, Trpc3,
Ipo9, Stra6, Isy1, Tbc1d13, Slc2a13, Ak4, Pbrm1, Vtcn1, Hdac5, Cd83, Siglec1, Gpsm1, Ncor2, Adamtsl1, Pacs2, Aifm2, Tube1, Cdc42ep3, Kif1a, Ahrr, Cyp1a1, Sntb2, Cnnm1, Mycbp, Wipf1, TVP23C-CDRT4,
Gosr2, Tfdp2, Sh2d4a, Sike1, ZNF585B, Arl8a, Peli3, Col19a1, C3ORF70, Cdk5r1, LINC00598, Ano1, Ppp6r3, P2ry13, Gprin3, Limd2, Osbpl2, Eepd1, Zfp689, Lbh, Mthfd2, Lratd2, Mafk, Zim3, Zscan29,
PRR23B, Bach2, Etv6, Zfp704, Smad9, Homez, Sh3pxd2a, Fbp2, Cttn, Tmem98, Zfp346, Nrg4, Rnps1, Rhbdd1, Slc2a4, Ttll2, Synpo2, Atoh8, Dagla, Actr1a, E2f3, Ppm1f, Stk4, Ripk1, Fgfr3,
Ntm, Prkn, Tmem240, Mocs1, Rcsd1, Crb2, Fkrp, Pip5k1a, Hapln4, Rasal2, Ttc7, UGT2B10, Amer1, Sox30, Sik2, Clcn7, Brms1l, Sap30bp, Fras1, C1qtnf1, Dmrt1, Brca2, Tnni3k, Faap100, Ffar4,
Pgm3, CHRFAM7A, Lgalsl, Zhx3, Lmx1b, Kcna1, Fam222a, Pnma3, Gata2, Pfdn1, Ncapd2, Ltbp1, Slc8b1, Mrpl16, Msra, Adgrf5, Ssr1, Atxn7l1, Tmem170b, Arid3b, Rybp, Gdf2, MS4A6A, Zdhhc9, C14ORF180,
Prr29, Dpf1, Ssh1, Slc38a1, Adamts14, Lats2, Stx18, Cx3cl1, Ifit2, Sned1, Napb, Dsg2, Sorcs2, Ppp1r15b, Baalc, Tollip, Mbd4, Ctcfl, Pcdh15, Socs4, Eya3, Cd40, Creb1, Cdca5, Lpxn,
Srsf1, Clybl, Spsb2, Fcrla, Bccip, Tmem143, Spock1, Pin4, Cisd3, Igf1r, Macrod1, Zmynd11, Csnk1g1, Slc23a1, Hpcal4, Ece1, Galr2, Hsbp1, Evi5l
